19207613-table1
Homo sapiens, Harmonizome dataset GeneSigDB Published Gene Signatures

Study: PMID:19207613
Link: http://genesigdb.org/genesigdb/signaturedetail.jsp?signatureId=19207613-table1
Set type: PubMedID
Association: gene-PubMedID associations by PubMedID of publication reporting gene signature
Measurement: association by data aggregation

Genes (19):
- ZCCHC3 (zinc finger CCHC-type containing 3)
- DOCK7 (dedicator of cytokinesis 7)
- NRP1 (neuropilin 1)
- NCOA2 (nuclear receptor coactivator 2)
- EPAS1 (endothelial PAS domain protein 1)
- STC2 (stanniocalcin 2)
- GADD45A (growth arrest and DNA damage inducible alpha)
- INPP4A (inositol polyphosphate-4-phosphatase type I A)
- WDR19 (WD repeat domain 19)
- GBX2 (gastrulation brain homeobox 2)
- PTPN11 (protein tyrosine phosphatase non-receptor type 11)
- SLC26A2 (solute carrier family 26 member 2)
- AP2M1 (adaptor related protein complex 2 subunit mu 1)
- HSD17B3 (hydroxysteroid 17-beta dehydrogenase 3)
- FGF3 (fibroblast growth factor 3)
- CACNA2D1 (calcium voltage-gated channel auxiliary subunit alpha2delta 1)
- BRCA2 (BRCA2 DNA repair associated)
- ADGRB2 (adhesion G protein-coupled receptor B2)
- GNA13 (G protein subunit alpha 13)
